Organism: Mus musculus
Source: Gene Ontology annotations
Aspect: biological process
Evidence codes: IEA electronic annotation; IMP mutant phenotype; ISO sequence orthology

Genes annotated directly (2):
- Klf14 (Kruppel-like transcription factor 14): acts upstream of or within, IMP PMID:24759103
- Scarb1 (scavenger receptor class B, member 1): involved in, IEA; ISO

GO term: positive regulation of sphingolipid mediated signaling pathway
Any process that activates or increases the frequency, rate or extent of sphingolipid signaling.
Identifier: GO:1902070
Synonyms: up regulation of sphingolipid mediated signaling pathway; up-regulation of sphingolipid mediated signaling pathway; upregulation of sphingolipid mediated signaling pathway
Parent terms: is a positive regulation of signal transduction; is a regulation of sphingolipid mediated signaling pathway
Regulates: positively regulates sphingolipid mediated signaling pathway
